microRNA set: hepatocyte growth factor receptor binding (GO:0005171)
Species: Homo sapiens
Database: miEAA, GO Annotations indirect mature

microRNAs (12):
- hsa-let-7d-5p
- hsa-miR-1224-3p
- hsa-miR-1260a
- hsa-miR-1260b
- hsa-miR-151a-3p
- hsa-miR-196a-5p
- hsa-miR-218-5p
- hsa-miR-4640-3p
- hsa-miR-532-3p
- hsa-miR-6887-3p
- hsa-miR-942-5p
- hsa-miR-98-5p
